Organism: Schizosaccharomyces pombe
Source: PomBase single-locus phenotype annotations

Genes whose perturbation gives this phenotype (1):
- scp1 (Sre1 cleavage-activating protein Scap Scp1): scp1+ (wild_type, Overexpression, Western blot assay) PMID:28202541

Phenotype: increased protein processing during vegetative growth
A cellular metabolism phenotype observed in the vegetative growth phase of the life cycle in which the observed occurrence of protein processing is increased.
Identifier: FYPO:0000254
Parent terms: is a abnormal protein processing during vegetative growth
